Organism: Caenorhabditis elegans
Source: Gene Ontology annotations
Aspect: cellular component
Evidence codes: IBA biological aspect of ancestor

Genes annotated directly (2):
- nol-6 (Nucleolar protein 6): part of, IBA
- ZC434.4 (Ribosomal RNA-processing protein 7 homolog): part of, IBA

GO term: UTP-C complex
A protein complex that forms a subcomplex of the 90S preribosome. In S. cerevisiae, it is composed of Rrp7p, Utp22p, Ckb1p, Cka1p, Ckb2p and Cka2p.
Identifier: GO:0034456
Synonyms: Rrp7p-containing subcomplex of 90S preribosome
Parent terms: is a nuclear protein-containing complex; part of nucleolus; part of 90S preribosome
